Therapeutic Target Database, clinical trial target

Drugs by highest clinical status
Phase 2: Anti-GD2 CART (car-t-cell-therapy); Hu3F8 mAb; APN301; Nivatrotamab
Phase 1/2: 4SCAR-GD2 (car-t-cell-therapy); CAR-T cells targeting CD2 (car-t-cell-therapy); CAR-T cells targeting GD2 (car-t-cell-therapy); GD2-CART01 (car-t-cell-therapy); CAR-T cells targeting GD2 (car-t-cell-therapy)
Phase 1: IC9-GD2-CD28-OX40 (car-t-cell-therapy); Anti-GD2 T-cells (1RG-CART) (car-t-cell-therapy); Anti-GD2-CAR engineered T cells (car-t-cell-therapy); C7R-GD2.CART cells (car-t-cell-therapy); IC9.GD2.CAR.IL-15 T-cells (car-t-cell-therapy); MVT-5873 (modulator); GD2 T cells (car-t-cell-therapy); KUR-501
Clinical trial: GD2-targeted CAR-T cells (car-t-cell-therapy)

Synonyms: Ganglioside G2; GD2
Target: Ganglioside GD2 (GD2)
